Organism: Candida tropicalis MYA-3404
Source: Gene Ontology annotations
Aspect: biological process
Evidence codes: IEA electronic annotation

Genes annotated directly (2):
- CTRG_01933 (uncharacterized protein): acts upstream of or within, IEA
- MIG1 (transcription factor): acts upstream of or within, IEA

GO term: negative regulation of transcription from RNA polymerase II promoter by glucose
Any process involving glucose that decreases the frequency, rate or extent or transcription from an RNA polymerase II promoter.
Identifier: GO:0061987
Parent terms: is a regulation of transcription from RNA polymerase II promoter by glucose; is a negative regulation of transcription by glucose
